phosphatidylinositol kinase activity
Bos taurus, Gene Ontology annotations

Catalysis of the reaction: ATP + a phosphatidylinositol = ADP + a phosphatidylinositol phosphate.

Identifier: GO:0052742
Synonyms: 1-phosphatidylinositol kinase activity
Parent terms: is a lipid kinase activity; is a phosphotransferase activity, alcohol group as acceptor
Child terms with annotated genes: 1-phosphatidylinositol-3-phosphate 5-kinase activity (1); 1-phosphatidylinositol 4-kinase activity (4); 1-phosphatidylinositol-3-kinase activity (8); 1-phosphatidylinositol-4-phosphate 5-kinase activity (7); 1-phosphatidylinositol-5-phosphate 4-kinase activity (3); 1-phosphatidylinositol-4-phosphate 3-kinase activity (7); 1-phosphatidylinositol-4,5-bisphosphate 3-kinase activity (6); 1-phosphatidylinositol-5-kinase activity (1)
Aspect: molecular function
Evidence codes: IEA electronic annotation

Genes annotated directly: enables, IEA (9):
- PIK3CB (phosphatidylinositol-4,5-bisphosphate 3-kinase catalytic subunit beta)
- PIKFYVE (phosphoinositide kinase, FYVE-type zinc finger containing)
- PIP4K2A (phosphatidylinositol-5-phosphate 4-kinase type 2 alpha)
- PIP4K2B (phosphatidylinositol-5-phosphate 4-kinase type 2 beta)
- PIP4K2C (phosphatidylinositol-5-phosphate 4-kinase type 2 gamma)
- PIP5K1A (phosphatidylinositol-4-phosphate 5-kinase type 1 alpha)
- PIP5K1B (phosphatidylinositol-4-phosphate 5-kinase type 1 beta)
- PIP5K1C (phosphatidylinositol-4-phosphate 5-kinase type 1 gamma)
- PIP5KL1 (phosphatidylinositol-4-phosphate 5-kinase like 1)

Further genes annotated to more specific terms (12):
PI4K2A, PI4K2B, PI4KA, PI4KB, PIK3C2A, PIK3C2B, PIK3C2G, PIK3C3, PIK3CA, PIK3CD, PIK3CG, PIK3R6
